Organism: Homo sapiens
Source: ChIP-Atlas target genes
Method: ChIP-seq peaks within 5 kb of the transcription start site, averaged over public experiments; at most 1,000 genes are listed

Genes ranked by mean peak score (199):
ZNF595 MTRNR2L1 FRG2C SLC25A17 DUX4 CFLAR OPLAH FZD5 NDUFAB1 FRG2 CDK19 AMD1 TMEM164 ZNF331 TMEM14B NPAS4 ANO10 ABHD5 ZAP70 AXDND1 ZSCAN31 ZKSCAN3 SPATA9 RHOBTB3 PLAAT4
NUDT19 UBE3C ATG9B ABCB8 CANT1 CXCL2 TSLIG1 RBBP4 GTPBP6 NAGLU UAP1L1 SAPCD2 C3orf86P ATP5F1E STRIP1 ERAP1 UBE2F HTR5A SEC24C SAFB2 SAFB CLPX COL23A1 TANGO2 H4C9
H2BC11 H2AC11 ZNF367 LEPROTL1 GAGE2C GAGE2B GAGE2A LRRC61 RNF187 SQSTM1 PRR36 TCERG1 CALCOCO2 HDGF CARD8 MTRNR2L2 MSH3 DHFR UTP11 FDPS TMEM141 MAP1LC3B2 C10orf95 LSM10 ZBED1
DHRSX AIG1 IL22RA2 IKBKB SLC7A5 BLOC1S6 DHX40 PDK1 PCBP1 YPEL3 TBX6 SUMO3 LOC102724652 CRYAA PSMG3 TARBP2 SLC30A2 MAP3K12 AMN1 GTF3C6 TMED1 LZTR1 ZCCHC7 STK40 GMPR
SH3BP5L IL18RAP KLF1 DNASE2 ASS1 USP17L5 USP17L30 USP17L29 USP17L28 USP17L27 USP17L26 USP17L25 USP17L24 DGCR8 MYCL NUDT4 FEM1A NTPCR NKIRAS2 ACSL1 BDH1 ZG16 VDAC2 CYP21A2 ST3GAL5
RAD21 USP17L19 USP17L18 USP17L11 VPS29 RAD9B HIC2 CMBL C11orf24 SEPTIN5 GP1BB XKR7 ZNF280D MME C6orf89 UCP3 LRRC75A SEC14L1 KCNH2 MST1 CDK5RAP2 WASHC1 AGPAT1 TYW2 NUP62
IL4I1 ATF5 UCKL1 PRRG2 NOSIP RNF130 SLC25A37 HEMGN UFD1 HLTF CDC45 LIN28A CCDC116 BEST1 SLC25A6 OPA1 NUP214 GAGE7 GAGE6 GAGE5 GAGE4 GAGE12I GAGE12F GAGE12B GTF2H4
SLC6A9 PPFIA4 MAD2L1BP GTPBP2 BNIP3L TXLNA HMBS NPRL3 LHX3 SFT2D2 BRD4 AHCYL1 FDXR HSPA9 TRPC4AP TOP3B UBE2L3 SARS1 P2RX6 RTL10 GNB1L MMACHC CCDC163 CCDC8

Factor: HSF4 (heat shock transcription factor 4)
